Organism: Rattus norvegicus
Source: Gene Ontology annotations
Aspect: biological process
Evidence codes: ISO sequence orthology

Genes annotated directly (2):
- Nrp1 (neuropilin 1): acts upstream of or within, ISO
- Plxna4 (plexin A4): acts upstream of or within, ISO

Further genes annotated to more specific terms (3):
- Plxna3 (plexin A3)
- Sema3a (semaphorin 3A)
- Sema3f (semaphorin 3F)

GO term: trigeminal nerve morphogenesis
The process in which the anatomical structure of the trigeminal nerve is generated and organized. The trigeminal nerve is composed of three large branches. They are the ophthalmic (V1, sensory), maxillary (V2, sensory) and mandibular (V3, motor and sensory) branches. The sensory ophthalmic branch travels through the superior orbital fissure and passes through the orbit to reach the skin of the forehead and top of the head. The maxillary nerve contains sensory branches that reach the pterygopalatine fossa via the inferior orbital fissure (face, cheek and upper teeth) and pterygopalatine canal (soft and hard palate, nasal cavity and pharynx). The motor part of the mandibular branch is distributed to the muscles of mastication, the mylohyoid muscle and the anterior belly of the digastric. The mandibular nerve also innervates the tensor veli palatini and tensor tympani muscles. The sensory part of the mandibular nerve is composed of branches that carry general sensory information from the mucous membranes of the mouth and cheek, anterior two-thirds of the tongue, lower teeth, skin of the lower jaw, side of the head and scalp and meninges of the anterior and middle cranial fossae.
Identifier: GO:0021636
Parent terms: is a cranial nerve morphogenesis; part of trigeminal nerve development
Child terms with annotated genes: trigeminal nerve structural organization (5)
